plasma cell neoplasm
Mus musculus, Rat Genome Database disease ontology annotations

A mature B-cell neoplasm that is composed of plasma cells.

Identifier: DOID:6536
Synonyms: plasma cell dyscrasia; plasma cell neoplasms; plasma cell tumour; plasmacytic tumor
Parent terms: is a mature B-cell neoplasm
Child terms with annotated genes: lymphoplasmacytic lymphoma (7); plasmacytoma (6); monoclonal gammopathy of uncertain significance (5); multiple myeloma (167)
Evidence codes: IMP mutant phenotype

Genes annotated directly (1):
- Bcl2l1 (BCL2-like 1): severity, IMP PMID:15725478

Further genes annotated to more specific terms (171):
Abcg2, Ace, Aicda, Alb, Alkbh5, Apoe, Arid4a, Atm, Aurka, B2m, Bap1, Bard1, Bcl2, Bcl2l10, Bcorl1, Bnip3, Braf, Btg1, Cbl, Cbx7, Ccl2, Ccn1, Ccnd1, Ccnd2, Ccnd3,
Cd40, Cd40lg, Cd46, Cd86, Cdk4, Cdkn2a, Cdkn2c, Cfhr1, Chek2, Chi3l1, Crbn, Crebbp, Csf2, Csf3, Ctla4, Cxcr4, Cyp1a1, Cyp2c38, Cyp2c66, Dis3, Dnmt3a, Dsg2, Eif1ax, Eng, Ephx1,
Ercc1, Ercc2, Erf, Fasl, Fat1, Fcgr3, Fcgr4, Fgfr3, Fgg, Flt3, Flt3l, Fto, Gpx1, Gpx3, Gstm1, Gstp1, Gstt1, H19, H1f4, H2-Q1, H2ac8, H3c1, Hdac4, Hfe, Hk1,
Hras, Hspb1, Icam1, Ifna2, Igf2r, Il10, Il1a, Il1b, Il1rn, Il4ra, Il6, Il7r, Irf4, Irf8, Kdm5c, Kmt2c, Kras, Lats1, Lig4, Lrrc56, Maf, Mcl1, Mefv, Met, Mettl14,
Mettl3, Mga, Mir155, Mir17, Mir19a, Mir27a, Mir320, Mir92-1, Mst1r, Mthfr, Mtr, Mtrr, Muc1, Myd88, Ncor2, Nefh, Nf1, Nfkbia, Nono, Notch2, Nox1, Nqo1, Nras, Nuak1, Parp1,
Pf4, Pik3r2, Pml, Polr1g, Pon1, Pramex1, Prmt5, Psors1c2, Pthlh, Ranbp2, Rbbp8, Rbp1, Recql4, Robo1, Runx1, Rxra, Samhd1, Sgk1, Sh2b3, Sod2, Sparc, Spp1, Tas2r103, Tcf3, Tert,
Tet2, Tet3, Tfrc, Tgfb1, Tnf, Tnfrsf10b, Tnfrsf13b, Tnfrsf17, Tnfsf8, Trp53, Tyms, Ulk4, Vegfa, Xdh, Xpo5, Xrcc3, Xrcc4, Xrcc5, Yap1, Ythdf1, Yy1
